Organism: Homo sapiens
Source: Enrichr library Rummagene signatures
Set type: gene sets mined from supplementary tables of open-access papers
Resource: https://rummagene.com/

Labelled up (29):
ACADVL, ALAD, CXXC5, DOCK8, ERO1B, FAM13A, G0S2, GSR, HSDL2, KCNMA1, KLK7, KRT24, LPAR6, MMD, MME, MTHFD2, MUC20, NOC2L, NQO1, NREP, P2RY14, RAPGEF4, SCP2, SLC25A20, SLC39A11,
SLC6A4, SNRNP25, TBX3, UBC

Set: PMC4748538-12864 2016 2423 MOESM5 ESM.xlsx-Add Fille 5D Comp Up-Reg genes-Unnamed 3
Study: PMC4748538
